# GOBP_POSITIVE_REGULATION_OF_MEGAKARYOCYTE_DIFFERENTIATION

Organism: Homo sapiens
Source: MSigDB 2026.2.Hs, GO biological process

positive regulation of megakaryocyte differentiation

Members (11):
FAXDC2, HMGB2, RAB7B, TESC, RCOR1, MTURN, KDM1A, ZNF16, THPO, SCIN, PITHD1

Exact source: GO:0045654
